Organism: Sus scrofa
Source: Gene Ontology annotations
Aspect: biological process
Evidence codes: IBA biological aspect of ancestor; IEA electronic annotation

Genes annotated directly (3):
- DPH5 (diphthamide biosynthesis 5): involved in, IEA
- DPH6 (diphthamine biosynthesis 6): involved in, IBA; IEA
- DPH7 (diphthamide biosynthesis 7): involved in, IBA; IEA

Genes annotated directly: involved in, IEA; IBA (4):
DPH1, A0A8W4FGS4, DPH2, DPH3

GO term: protein histidyl modification to diphthamide
The modification of peptidyl-histidine to 2'-(3-carboxamido-3-(trimethylammonio)propyl)-L-histidine, known as diphthamide, found in translation elongation factor EF-2. The process occurs in eukaryotes and archaea but not eubacteria.
Identifier: GO:0017183
Synonyms: peptidyl-diphthamide anabolism from peptidyl-histidine; peptidyl-diphthamide biosynthetic process from peptidyl-histidine; peptidyl-diphthamide formation from peptidyl-histidine; peptidyl-diphthamide synthesis from peptidyl-histidine
Parent terms: is a protein modification process
